# histone H3-K36 dimethylation (GO:0097676)

Organism: Homo sapiens
Source: miEAA, GO Annotations indirect mature

microRNAs (131):
hsa-miR-103a-3p hsa-miR-106b-5p hsa-miR-107 hsa-miR-1271-5p hsa-miR-1277-5p hsa-miR-1289 hsa-miR-138-2-3p hsa-miR-154-5p hsa-miR-15a-5p hsa-miR-15b-5p hsa-miR-16-5p hsa-miR-17-5p hsa-miR-183-5p hsa-miR-185-5p hsa-miR-186-5p hsa-miR-190a-3p hsa-miR-193b-3p hsa-miR-195-5p hsa-miR-199a-5p hsa-miR-199b-5p hsa-miR-21-5p hsa-miR-214-3p hsa-miR-218-5p hsa-miR-223-5p hsa-miR-26a-5p
hsa-miR-302f hsa-miR-3065-5p hsa-miR-3126-5p hsa-miR-3140-3p hsa-miR-3179 hsa-miR-3198 hsa-miR-32-3p hsa-miR-329-3p hsa-miR-342-5p hsa-miR-361-5p hsa-miR-3619-5p hsa-miR-362-3p hsa-miR-3650 hsa-miR-3658 hsa-miR-3665 hsa-miR-3667-5p hsa-miR-374b-3p hsa-miR-377-3p hsa-miR-3908 hsa-miR-3934-5p hsa-miR-3941 hsa-miR-3942-5p hsa-miR-424-5p hsa-miR-4264 hsa-miR-4282
hsa-miR-4294 hsa-miR-4302 hsa-miR-4309 hsa-miR-4310 hsa-miR-432-5p hsa-miR-4521 hsa-miR-4524a-5p hsa-miR-4524b-5p hsa-miR-4651 hsa-miR-4664-5p hsa-miR-4668-3p hsa-miR-4696 hsa-miR-4703-5p hsa-miR-4705 hsa-miR-4714-3p hsa-miR-4726-3p hsa-miR-4729 hsa-miR-4735-5p hsa-miR-4760-5p hsa-miR-4766-3p hsa-miR-4768-5p hsa-miR-4789-3p hsa-miR-4789-5p hsa-miR-4797-3p hsa-miR-497-5p
hsa-miR-5011-5p hsa-miR-503-5p hsa-miR-514a-3p hsa-miR-514b-3p hsa-miR-520f-5p hsa-miR-526b-3p hsa-miR-541-3p hsa-miR-548aa hsa-miR-548ae-3p hsa-miR-548ah-3p hsa-miR-548aj-3p hsa-miR-548am-3p hsa-miR-548ap-3p hsa-miR-548aq-3p hsa-miR-548j-3p hsa-miR-548t-3p hsa-miR-548x-3p hsa-miR-5571-5p hsa-miR-5692a hsa-miR-5702 hsa-miR-574-5p hsa-miR-603 hsa-miR-608 hsa-miR-6083 hsa-miR-625-5p
hsa-miR-627-3p hsa-miR-646 hsa-miR-651-3p hsa-miR-654-5p hsa-miR-656-3p hsa-miR-6733-3p hsa-miR-6737-5p hsa-miR-6742-5p hsa-miR-6747-5p hsa-miR-6769a-5p hsa-miR-6769b-5p hsa-miR-6812-5p hsa-miR-6817-3p hsa-miR-6819-5p hsa-miR-6833-3p hsa-miR-6838-5p hsa-miR-6864-5p hsa-miR-6867-5p hsa-miR-6873-3p hsa-miR-6873-5p hsa-miR-6875-5p hsa-miR-7110-3p hsa-miR-7151-5p hsa-miR-7157-5p hsa-miR-718
hsa-miR-761 hsa-miR-8061 hsa-miR-8485 hsa-miR-877-3p hsa-miR-92a-2-5p hsa-miR-96-5p
